# gonadotropin-releasing hormone receptor binding

Organism: Danio rerio
Source: Gene Ontology annotations
Aspect: molecular function
Evidence codes: IBA biological aspect of ancestor

Binding to a receptor for gonadotropin-releasing hormone (GnRH), a peptide hormone that is synthesized and released by the hypothalamus and is responsible for the release of follicle-stimulating hormone (FSH) and luteinizing hormone (LH) from the anterior pituitary.

Genes annotated directly (1):
- gnrh3 (gonadotropin-releasing hormone 3): enables, IBA

Identifier: GO:0031530
Synonyms: GnRH receptor binding; gonadotrophin-releasing hormone receptor binding
Parent terms: is a peptide hormone receptor binding
